Organism: Homo sapiens
Source: Enrichr library Cancer Cell Line Encyclopedia
Set type: genes highly expressed in a cancer cell line relative to other lines
Resource: https://portals.broadinstitute.org/ccle/home

Genes (89):
- ABCA4 (ATP binding cassette subfamily A member 4)
- ABTB2 (ankyrin repeat and BTB domain containing 2)
- ACHE (acetylcholinesterase (Yt blood group))
- ADCY4 (adenylate cyclase 4)
- ADGRF5 (adhesion G protein-coupled receptor F5)
- ALOX12P2 (arachidonate 12-lipoxygenase pseudogene 2)
- ATG4A (autophagy related 4A cysteine peptidase)
- ATP10A (ATPase phospholipid transporting 10A (putative))
- C16orf89 (chromosome 16 open reading frame 89)
- CAPRIN1 (cell cycle associated protein 1)
- CLTRN (collectrin, amino acid transport regulator)
- COMMD9 (COMM domain containing 9)
- CPNE4 (copine 4)
- CST1 (cystatin SN)
- CST2 (cystatin SA)
- CST4 (cystatin S)
- CSTF3 (cleavage stimulation factor subunit 3)
- CXCL17 (C-X-C motif chemokine ligand 17)
- CYP2B7P (cytochrome P450 family 2 subfamily B member 7, pseudogene)
- CYSLTR1 (cysteinyl leukotriene receptor 1)
- DNAH5 (dynein axonemal heavy chain 5)
- EIF3M (eukaryotic translation initiation factor 3 subunit M)
- ERN2 (endoplasmic reticulum to nucleus signaling 2)
- FAM9A (family with sequence similarity 9 member A)
- FBP1 (fructose-bisphosphatase 1)
- FBXO3 (F-box protein 3)
- FGF19 (fibroblast growth factor 19)
- FOXR2 (forkhead box R2)
- GRAMD2A (GRAM domain containing 2A)
- HAS3 (hyaluronan synthase 3)
- HIPK3 (homeodomain interacting protein kinase 3)
- HS3ST2 (heparan sulfate-glucosamine 3-sulfotransferase 2)
- HSPA6 (heat shock protein family A (Hsp70) member 6)
- IDS (iduronate 2-sulfatase)
- KRTAP4-1 (keratin associated protein 4-1)
- LINC00294 (long independently transcribed non-coding RNA 294)
- LINC02915 (long independently transcribed non-coding RNA 2915)
- LOC100131691
- LOC100507164
- LOC338651
- LONRF3 (LON peptidase N-terminal domain and ring finger 3)
- MIR503HG (MIR503 host gene)
- NAPSA (napsin A aspartic peptidase)
- NAT10 (N-acetyltransferase 10)
- NLRP12 (NLR family pyrin domain containing 12)
- NYAP2 (neuronal tyrosine-phosphorylated phosphoinositide-3-kinase adaptor 2)
- OTUB2 (OTU deubiquitinase, ubiquitin aldehyde binding 2)
- PADI1 (peptidyl arginine deiminase 1)
- PALMD (palmdelphin)
- PCDHA6 (protocadherin alpha 6)
- PCDHAC1 (protocadherin alpha subfamily C, 1)
- PCDHAC2 (protocadherin alpha subfamily C, 2)
- PCDHB15 (protocadherin beta 15)
- PDHX (pyruvate dehydrogenase complex component X)
- PGCKA1 (PDCD10 and GCKIII kinases associated 1)
- PRRG4 (proline rich and Gla domain 4)
- PSG3 (pregnancy specific beta-1-glycoprotein 3)
- PSG5 (pregnancy specific beta-1-glycoprotein 5)
- QSER1 (glutamine and serine rich 1)
- REPS2 (RALBP1 associated Eps domain containing 2)
- RLIM (ring finger protein, LIM domain interacting)
- RNASE1 (ribonuclease A family member 1, pancreatic)
- RPH3AL (rabphilin 3A like (without C2 domains))
- RRN3 (RNA polymerase I transcription factor RRN3)
- SCGB3A1 (secretoglobin family 3A member 1)
- SFTA2 (surfactant associated 2)
- SLC1A7 (solute carrier family 1 member 7)
- SLC34A2 (solute carrier family 34 member 2)
- SLC67A1-AS (SLC67A1 antisense RNA)
- SLCO2A1 (solute carrier organic anion transporter family member 2A1)
- SPOCK2 (SPARC (osteonectin), cwcv and kazal like domains proteoglycan 2)
- SPTSSB (serine palmitoyltransferase small subunit B)
- STK32A (serine/threonine kinase 32A)
- SYT12 (synaptotagmin 12)
- TACR3 (tachykinin receptor 3)
- TCP11L1 (t-complex 11 like 1)
- TFAP2D (transcription factor AP-2 delta)
- TLR8-AS1 (TLR8 antisense RNA 1)
- TMC5 (transmembrane channel like 5)
- TMC7 (transmembrane channel like 7)
- TMOD3 (tropomodulin 3)
- TNFSF11 (TNF superfamily member 11)
- TRAF6 (TNF receptor associated factor 6)
- TRAPPC6B (trafficking protein particle complex subunit 6B)
- UBFD1 (ubiquitin family domain containing 1)
- VTCN1 (V-set domain containing T cell activation inhibitor 1)
- ZNF41 (zinc finger protein 41)
- ZNF718 (zinc finger protein 718)
- ZPLD1 (zona pellucida like domain containing 1)

Set: HCC4006 LUNG
